Postnatal growth retardation
Homo sapiens, Human Phenotype Ontology gene annotations

Slow or limited growth after birth.

Identifier: HP:0008897
Synonyms: Growth delay as children; Growth retardation as children; Postnatal growth deceleration; Postnatal growth deficiency; Postnatal growth failure
Parent terms: is a Growth delay
Child terms with annotated genes: Mild postnatal growth retardation (17); Severe postnatal growth retardation (44); Moderate postnatal growth retardation (2)

Genes with this phenotype in their diseases (240):
- GYPC (glycophorin C (Gerbich blood group)): Hereditary elliptocytosis (ORPHA:288, very rare)
- HDAC8: Cornelia de Lange syndrome 5 (OMIM:300882)
- SALL4: Acro-renal-ocular syndrome (ORPHA:959, occasional)
- INSR: Donohue syndrome (OMIM:246200, 1/1); Donohue syndrome (ORPHA:508, very frequent)
- PLAGL1: Paternal uniparental disomy of chromosome 6 syndrome (ORPHA:96191, very frequent)
- ACTB: Baraitser-Winter syndrome 1 (OMIM:243310)
- ARSL: Brachytelephalangic chondrodysplasia punctata (ORPHA:79345, frequent)
- PLAG1 (PLAG1 zinc finger): Silver-Russell syndrome due to a point mutation (ORPHA:397590, very frequent)
- GJB2: KID syndrome (ORPHA:477, occasional)
- TMCO1: craniofacial dysmorphism, skeletal anomalies, and impaired intellectual development 1 (OMIM:213980, occasional)
- NEXMIF: X-linked intellectual disability, Cantagrel type (OMIM:300912, 6/9)
- PHKB: Glycogen storage disease due to liver and muscle phosphorylase kinase deficiency (ORPHA:79240, very frequent)
- SOS2: Noonan syndrome (ORPHA:648, occasional)
- CTC1: cerebroretinal microangiopathy with calcifications and cysts 1 (OMIM:612199)
- TOMM7: Garg-Mishra progeroid syndrome (OMIM:620601, 2/2)
- ALDH18A1: Autosomal dominant cutis laxa (ORPHA:90348, occasional); cutis laxa, autosomal dominant 3 (OMIM:616603, 7/8)
- EP300: Rubinstein-Taybi syndrome due to EP300 haploinsufficiency (ORPHA:353284, very frequent); Rubinstein-Taybi syndrome due to CREBBP mutations (OMIM:180849)
- PYGL: glycogen storage disease VI (OMIM:232700)
- ERCC8: Cockayne syndrome type 1 (ORPHA:90321, very frequent); Cockayne syndrome type 1 (OMIM:216400, 1/1)
- NKX2-5: Deletion 5q35 syndrome (ORPHA:1627, frequent)
- PSPH: PSPH deficiency (OMIM:614023, 1/1); 3-phosphoserine phosphatase deficiency, infantile/juvenile form (ORPHA:79350, frequent)
- GJB6: KID syndrome (ORPHA:477, occasional)
- ARG1: arginase deficiency (OMIM:207800)
- ARID1B: Coffin-Siris syndrome 1 (OMIM:135900); Coffin-Siris syndrome (ORPHA:1465, frequent)
- EBF3: Distal deletion 10q syndrome (ORPHA:96148, frequent)
- DPYSL5: 3C syndrome (ORPHA:7, occasional)
- RFXAP (regulatory factor X associated protein): MHC class II deficiency 4 (OMIM:620817, 1/1)
- GRB10: Silver-Russell syndrome due to maternal uniparental disomy of chromosome 7 (ORPHA:96182, very frequent)
- RAF1: Noonan syndrome (ORPHA:648, occasional)
- SYNE1: Autosomal recessive myogenic arthrogryposis multiplex congenita (ORPHA:319332, occasional)
- DDX11: Warsaw breakage syndrome (OMIM:613398, 1/1)
- ARID2: Coffin-Siris syndrome 6 (OMIM:617808, 1/1); Coffin-Siris syndrome (ORPHA:1465, frequent)
- ESCO2: Roberts syndrome (ORPHA:3103, very frequent); Roberts-SC phocomelia syndrome (OMIM:268300)
- SMOC1: microphthalmia with limb anomalies (OMIM:206920)
- CDK4: primary autosomal recessive microcephaly 31 (OMIM:621507, 5/5)
- TNNI3: Familial isolated restrictive cardiomyopathy (ORPHA:75249, occasional)
- NSUN2: intellectual developmental disorder, autosomal recessive 5 (OMIM:611091)
- SLC19A1: immunodeficiency 114 (OMIM:620603, 1/2)
- HYMAI: Paternal uniparental disomy of chromosome 6 syndrome (ORPHA:96191, very frequent)
- SETBP1: Schinzel-Giedion midface retraction syndrome (OMIM:269150)
- SATB2: SATB2-associated syndrome due to a pathogenic variant (ORPHA:576283, frequent); SATB2-associated syndrome due to a chromosomal rearrangement (ORPHA:251028, occasional)
- PTRH2: neurologic, endocrine, and pancreatic disease, multisystem, infantile-onset 1 (OMIM:616263, 2/2)
- SPRED2 (sprouty related EVH1 domain containing 2): Noonan syndrome (ORPHA:648, occasional)
- FOSL2: aplasia cutis-enamel dysplasia syndrome (OMIM:620789, 5/9)
- SEMA3E: CHARGE syndrome (ORPHA:138, frequent)
- ADAMTS2: Dermatosparaxis Ehlers-Danlos syndrome (ORPHA:1901, very frequent); Ehlers-Danlos syndrome, dermatosparaxis type (OMIM:225410, 5/5)
- HMBS: ENCEPHALOPATHY, PORPHYRIA-RELATED (OMIM:620704, 1/2)
- CUL7: 3M syndrome 1 (OMIM:273750)
- COG4: microcephalic osteodysplastic dysplasia, Saul-Wilson type (OMIM:618150, 14/14)
- CTNNB1: Craniopharyngioma (ORPHA:54595, very rare)
- SMARCC2: Coffin-Siris syndrome (ORPHA:1465, frequent)
- TCEAL1: neurodevelopmental disorder with gait disturbance, dysmorphic facies, and behavioral abnormalities, X-linked (OMIM:301094, 1/7)
- RASA2: Noonan syndrome (ORPHA:648, occasional)
- CYP27B1: vitamin D-dependent rickets, type 1A (OMIM:264700, 1/1); Hypocalcemic vitamin D-dependent rickets (ORPHA:289157, very frequent)
- BUB1B: mosaic variegated aneuploidy syndrome 1 (OMIM:257300)
- RIT1: Noonan syndrome (ORPHA:648, occasional)
- ERCC6: Cockayne syndrome type 1 (ORPHA:90321, very frequent); Cockayne syndrome type 2 (OMIM:133540)
- SOS1: Noonan syndrome (ORPHA:648, occasional)
- RPL13: spondyloepimetaphyseal dysplasia, Isidor-Toutain type (OMIM:618728)
- GHSR: short stature due to GHSR deficiency (OMIM:615925)
- BRIP1: Fanconi anemia complementation group J (OMIM:609054)
- COG7: COG7-CDG (ORPHA:79333, very frequent)
- ELAC2: combined oxidative phosphorylation defect type 17 (OMIM:615440, 1/5)
- CEP295: Seckel syndrome 11 (OMIM:620767, 3/4)
- ATP6V1E1: Autosomal recessive cutis laxa type 2, classic type (ORPHA:357074, very frequent)
- EPB41: Hereditary elliptocytosis (ORPHA:288, very rare)
- PHKG2: glycogen storage disease IXc (OMIM:613027, 1/2)
- TCF4: Pitt-Hopkins syndrome (ORPHA:2896, occasional)
- PLOD3: bone fragility with contractures, arterial rupture, and deafness (OMIM:612394, 1/1)
- RNF31: immunodeficiency 115 with autoinflammation (OMIM:620632, 1/2)
- SLC9A3: congenital secretory sodium diarrhea 8 (OMIM:616868, 2/7)
- WASHC5: 3C syndrome (ORPHA:7, occasional)
- ATP6V1B1: renal tubular acidosis, distal, 2, with progressive sensorineural hearing loss (OMIM:267300, 2/2)
- MDGA2: developmental and epileptic encephalopathy 122 (OMIM:621608, 1/1)
- CYP11B2: Early-onset familial hypoaldosteronism (ORPHA:556030, very frequent)
- COQ7: primary coenzyme Q10 deficiency 8 (OMIM:616733)
- MYPN: Familial isolated restrictive cardiomyopathy (ORPHA:75249, occasional)
- HMGA2: Silver-Russell syndrome due to a point mutation (ORPHA:397590, very frequent)
- TNNT2: Familial isolated restrictive cardiomyopathy (ORPHA:75249, occasional)
- CDK10: Al Kaissi syndrome (OMIM:617694, 8/9)
- RPS6KA3: Coffin-Lowry syndrome (ORPHA:192, frequent)
- PDE4D: PDE4D haploinsufficiency syndrome (ORPHA:439822, frequent)
- RRAS2: Noonan syndrome (ORPHA:648, occasional)
- SEPHS1: Ververi-Brady syndrome 2 (OMIM:621325, 5/9)
- FIG4: Yunis-Varon syndrome (ORPHA:3472, frequent)
- DPF2: Coffin-Siris syndrome (ORPHA:1465, frequent)
- FLNA: otopalatodigital syndrome type 2 (OMIM:304120)
- MYCN: Megalencephaly-Polydactyly Syndrome (OMIM:620748, 1/2)
- NALCN (sodium leak channel, non-selective): hypotonia, infantile, with psychomotor retardation and characteristic facies 1 (OMIM:615419)
- MAP2K1: Noonan syndrome 1 (OMIM:163950)
- CYP2R1: Hypocalcemic vitamin D-dependent rickets (ORPHA:289157, very frequent)
- GM2A: GM2 gangliosidosis, AB variant (ORPHA:309246, frequent)
- CHD1: Pilarowski-Bjornsson syndrome (OMIM:617682, 2/5); Intellectual disability-autism-speech apraxia-craniofacial dysmorphism syndrome (ORPHA:529965, occasional)
- H19: Silver-Russell syndrome due to an imprinting defect of 11p15 (ORPHA:231140, frequent); Silver-Russell syndrome due to 11p15 microduplication (ORPHA:231144, frequent)
- ATRX: alpha-thalassemia/impaired intellectual development syndrome, X-linked (OMIM:301040)
- BRAF: Craniopharyngioma (ORPHA:54595, very rare); Noonan syndrome (ORPHA:648, occasional); Noonan syndrome 1 (OMIM:163950)
- SPTA1: Hereditary elliptocytosis (ORPHA:288, very rare)
- KIF15: 21q22.11q22.12 microdeletion syndrome (ORPHA:261323, frequent)
- TFAP2A: branchiooculofacial syndrome (OMIM:113620, 2/6)
- TUBB3 (tubulin beta 3 class III): Cortical dysgenesis with pontocerebellar hypoplasia due to TUBB3 mutation (ORPHA:300570, frequent)
- GLI2: postaxial polydactyly-anterior pituitary anomalies-facial dysmorphism syndrome (OMIM:615849, 2/2)
- SMARCD1: Coffin-Siris syndrome (ORPHA:1465, frequent)
- SV2A: developmental and epileptic encephalopathy 113 (OMIM:620772, 2/2)
- PIEZO2: Marden-Walker syndrome (OMIM:248700)
- MYH3: Freeman-Sheldon syndrome (OMIM:193700)
- NEK8: nephronophthisis 9 (OMIM:613824, 3/3)
- SOX4 (SRY-box transcription factor 4): Coffin-Siris syndrome (ORPHA:1465, frequent)
- DBR1: xerosis and growth failure with immune and pulmonary dysfunction syndrome (OMIM:620510, 4/4)
- DCX: lissencephaly type 1 due to doublecortin gene mutation (OMIM:300067)
- SMARCB1: Coffin-Siris syndrome (ORPHA:1465, frequent)
- TRAPPC2: spondyloepiphyseal dysplasia tarda, X-linked (OMIM:313400, 2/2)
- CCDC22 (CCC complex scaffolding subunit CCDC22): Ritscher-Schinzel syndrome 2 (OMIM:300963, 2/2); 3C syndrome (ORPHA:7, occasional)
- IGF2: Silver-Russell syndrome due to an imprinting defect of 11p15 (ORPHA:231140, frequent); Silver-Russell syndrome due to 11p15 microduplication (ORPHA:231144, frequent); Silver-Russell syndrome 3 (OMIM:616489, 4/4); 1 more
- PSMC3: Ebstein-Bezieau neurodevelopmental syndrome (OMIM:621539, 9/19)
- CCT3 (chaperonin containing TCP1 subunit 3): neurodevelopmental disorder with speech or visual impairment and brain hypomyelination (OMIM:621034, 1/1)
- DOCK11 (dedicator of cytokinesis 11): autoinflammatory disease, multisystem, with immune dysregulation, X-linked (OMIM:301109, 2/8)
- FAM111A: Autosomal dominant Kenny-Caffey syndrome (ORPHA:93325, frequent)
- KMT2D: Kabuki syndrome (ORPHA:2322, very frequent); Kabuki syndrome 1 (OMIM:147920, 10/14)
- SLC2A2: glycogen storage disease due to GLUT2 deficiency (OMIM:227810, 1/3)
- PAPPA2: Short stature, Dauber-Argente type (OMIM:619489, 7/7)
- ERCC4: Cockayne syndrome type 1 (ORPHA:90321, very frequent)
- GINS1: combined immunodeficiency due to GINS1 deficiency (OMIM:617827, 4/5)
- ATR: Seckel syndrome 1 (OMIM:210600)
- DYM: Dyggve-Melchior-Clausen disease (OMIM:223800)
- SPTB: Hereditary elliptocytosis (ORPHA:288, very rare)
- NAA10: Ogden syndrome (ORPHA:276432, frequent); Ogden syndrome (OMIM:300855)
- COLEC10: 3MC syndrome (ORPHA:293843, frequent)
- ATP9A: neurodevelopmental disorder with poor growth and behavioral abnormalities (OMIM:620242, 3/3)
- RERE: RERE-related neurodevelopmental syndrome (ORPHA:494344, frequent)
- B3GLCT: Peters plus syndrome (ORPHA:709, frequent); Peters plus syndrome (OMIM:261540)
- FOXP2: 7q31 microdeletion syndrome (ORPHA:251061, occasional)
- SLC2A1: Hereditary cryohydrocytosis with reduced stomatin (ORPHA:168577, frequent)
- NDE1: Hydranencephaly (ORPHA:2177, very frequent)
- DLK1: Kagami-Ogata syndrome due to paternal uniparental disomy of chromosome 14 (ORPHA:96334, frequent); Temple syndrome due to paternal 14q32.2 hypomethylation (ORPHA:254531, frequent); Kagami-Ogata syndrome due to maternal 14q32.2 hypermethylation (ORPHA:254534, frequent); 3 more
- NBAS: short stature-optic atrophy-Pelger-Huët anomaly syndrome (OMIM:614800, 34/34)
- VAC14: Yunis-Varon syndrome (ORPHA:3472, frequent)
- CKAP2L: Filippi syndrome (OMIM:272440)
- XYLT1: Desbuquois dysplasia 2 (OMIM:615777)
- PCYT1A: spondylometaphyseal dysplasia-cone-rod dystrophy syndrome (OMIM:608940)
- BLM (BLM RecQ like helicase): Bloom syndrome (OMIM:210900)
- CBL: CBL-related disorder (OMIM:613563, 1/3); Noonan syndrome (ORPHA:648, occasional)
- HLA-DQB1: celiac disease (OMIM:212750)
- EBP: X-linked chondrodysplasia punctata 2 (OMIM:302960)
- ANKRD17: Chopra-Amiel-Gordon syndrome (OMIM:619504, 9/30)
- SMPD1: Infantile neurovisceral acid sphingomyelinase deficiency (ORPHA:77292, occasional)
- ARID1A: Coffin-Siris syndrome (ORPHA:1465, frequent)
- B3GALT6: B3GALT6-related spondylodysplastic Ehlers-Danlos syndrome (ORPHA:536467, very frequent)
- FRA10AC1: neurodevelopmental disorder with growth retardation, dysmorphic facies, and corpus callosum abnormalities (OMIM:620113, 5/5)
- TAF1: X-linked intellectual disability-global development delay-facial dysmorphism-sacral caudal remnant syndrome (ORPHA:480907, very frequent); intellectual developmental disorder, X-linked, syndromic 33 (OMIM:300966, 8/10)
- NAE1: neurodevelopmental disorder with dysmorphic facies and ischiopubic hypoplasia (OMIM:620210, 2/4)
- MAF: Aymé-Gripp syndrome (ORPHA:1272, very frequent)
- PCNT: microcephalic osteodysplastic primordial dwarfism type II (OMIM:210720)
- NSD2 (nuclear receptor binding SET domain protein 2): Rauch-Steindl syndrome (OMIM:619695, 2/3)
- GNPTAB: Mucolipidosis type III alpha/beta (ORPHA:423461, very frequent); Mucolipidosis type II (ORPHA:576, very frequent)
- CDC42: Takenouchi-Kosaki syndrome (ORPHA:487796, frequent)
- GUSB: mucopolysaccharidosis type 7 (OMIM:253220, 1/1)
- TBCE: hypoparathyroidism-retardation-dysmorphism syndrome (OMIM:241410); Sanjad-Sakati syndrome (ORPHA:2323, very frequent); Autosomal recessive Kenny-Caffey syndrome (ORPHA:93324, frequent)
- TAFAZZIN: Barth syndrome (ORPHA:111, frequent)
- CDKN1C: IMAGe syndrome (OMIM:614732); Silver-Russell syndrome due to a point mutation (ORPHA:397590, very frequent)
- RNU6ATAC: Mendez-Johnson immunoneurologic syndrome (OMIM:621585, 1/1)
- SLC4A2: osteopetrosis, autosomal recessive 9 (OMIM:620366, 1/1)
- MEG3: Kagami-Ogata syndrome due to paternal uniparental disomy of chromosome 14 (ORPHA:96334, frequent); Temple syndrome due to paternal 14q32.2 hypomethylation (ORPHA:254531, frequent); Kagami-Ogata syndrome due to maternal 14q32.2 hypermethylation (ORPHA:254534, frequent); 3 more
- RNU4ATAC: Roifman syndrome (ORPHA:353298, frequent); Roifman syndrome (OMIM:616651, 6/6)
- PLCB4: auriculocondylar syndrome 2B (OMIM:620458, 1/1)
- CREBBP: Rubinstein-Taybi syndrome due to CREBBP mutations (OMIM:180849); Rubinstein-Taybi syndrome due to CREBBP mutations (ORPHA:353277, very frequent)
- DNAJC19: 3-methylglutaconic aciduria type 5 (OMIM:610198, 18/18)
- CHD7: CHARGE syndrome (ORPHA:138, frequent); CHARGE syndrome (OMIM:214800, 19/19)
- NSD1: Deletion 5q35 syndrome (ORPHA:1627, frequent)
- CACNA1C: neurodevelopmental disorder with hypotonia, language delay, and skeletal defects with or without seizures (OMIM:620029, 1/1)
- SOX11: Coffin-Siris syndrome (ORPHA:1465, frequent)
- COX18: mitochondrial complex IV deficiency nuclear type 25 (OMIM:621487, 1/1)
- CACHD1: Davis-Wells syndrome (OMIM:621566, 2/2)
- COLEC11: 3MC syndrome 2 (OMIM:265050, 7/10); 3MC syndrome (ORPHA:293843, frequent)
- SMARCE1: Coffin-Siris syndrome (ORPHA:1465, frequent)
- PALB2: Fanconi anemia complementation group N (OMIM:610832, 7/7)
- MCTP2: Distal deletion 15q syndrome (ORPHA:1596, frequent)
- SMARCA4 (SWI/SNF related BAF chromatin remodeling complex subunit ATPase 4): Coffin-Siris syndrome (ORPHA:1465, frequent)
- MBD5: intellectual developmental disorder, autosomal dominant 1 (OMIM:156200)
- PAM16 (presequence translocase associated motor 16): autosomal recessive spondylometaphyseal dysplasia, Megarbane type (OMIM:613320, 4/4)
- NIPBL: Cornelia de Lange syndrome 1 (OMIM:122470, 29/30)
- RECQL4: RAPADILINO syndrome (ORPHA:3021, very frequent)
- RAB18: Warburg micro syndrome 3 (OMIM:614222, 12/12)
- PTPN11: Noonan syndrome (ORPHA:648, occasional); Noonan syndrome 1 (OMIM:163950)
- KIF20A: Familial isolated restrictive cardiomyopathy (ORPHA:75249, occasional)
- POU3F4: Xq21 microdeletion syndrome (ORPHA:1435, frequent)
- DDX3X: Toriello-Carey syndrome (ORPHA:3338, occasional)
- ROBO1: neurooculorenal syndrome (OMIM:620305, 3/7)
- AKR1D1: Congenital bile acid synthesis defect type 2 (ORPHA:79303, frequent)
- NHEJ1: Cernunnos-XLF deficiency (OMIM:611291, 10/11)
- KMT2A: Wiedemann-Steiner syndrome (ORPHA:319182, frequent); Wiedemann-Steiner syndrome (OMIM:605130, 6/6)
- RNPC3: isolated growth hormone deficiency, type 5 (OMIM:618160, 3/3)
- MRAS: Noonan syndrome (ORPHA:648, occasional)
- GNA11: autosomal dominant hypocalcemia 2 (OMIM:615361, occasional)
- LARP7: Alazami syndrome (ORPHA:319671, very frequent)
- SEC24D (SEC24 homolog D, COPII component): Cole-Carpenter syndrome 2 (OMIM:616294)
- HLA-DQA1: celiac disease (OMIM:212750)
- SIN3A: 15q24 microdeletion syndrome (ORPHA:94065, frequent)
- RTL1: Kagami-Ogata syndrome due to paternal uniparental disomy of chromosome 14 (ORPHA:96334, frequent); Temple syndrome due to paternal 14q32.2 hypomethylation (ORPHA:254531, frequent); Kagami-Ogata syndrome due to maternal 14q32.2 hypermethylation (ORPHA:254534, frequent); 3 more
- IGF1: Growth delay due to insulin-like growth factor type 1 deficiency (ORPHA:73272, very frequent); growth delay due to insulin-like growth factor type 1 deficiency (OMIM:608747, 1/1)
- ADAMTSL2: Dermatosparaxis Ehlers-Danlos syndrome (ORPHA:1901, very frequent)
- IARS1: growth retardation, intellectual developmental disorder, hypotonia, and hepatopathy (OMIM:617093, 3/3)
- CASK (calcium/calmodulin dependent serine protein kinase): syndromic X-linked intellectual disability Najm type (OMIM:300749)
- OCRL: oculocerebrorenal syndrome (OMIM:309000)
- LZTR1: Noonan syndrome (ORPHA:648, occasional)
- UQCC3: mitochondrial complex III deficiency nuclear type 9 (OMIM:616111, 1/1)
- RRAS: Noonan syndrome (ORPHA:648, occasional)
- NDC1: neurodevelopmental disorder with achalasia, polyneuropathy, and alacrima (OMIM:621328, 4/7)
- SMC1A: Cornelia de Lange syndrome 2 (OMIM:300590)
- STAT5B: growth hormone insensitivity syndrome with immune dysregulation 2, autosomal dominant (OMIM:618985)
- SNRPB: cerebrocostomandibular syndrome (OMIM:117650)
- RAB3GAP2: Warburg micro syndrome 2 (OMIM:614225)
- MTX2: mandibuloacral dysplasia progeroid syndrome (OMIM:619127, 6/6)
- RTEL1: dyskeratosis congenita, autosomal recessive 5 (OMIM:615190)
- MASP1 (MBL associated serine protease 1): 3MC syndrome 1 (OMIM:257920, 3/6); 3MC syndrome (ORPHA:293843, frequent)
- DMXL2: polyendocrine-polyneuropathy syndrome (OMIM:616113, 3/3); Polyendocrine-polyneuropathy syndrome (ORPHA:453533, frequent)
- ATP6V0A2: Wrinkly skin syndrome (ORPHA:2834, very frequent); Autosomal recessive cutis laxa type 2, classic type (ORPHA:357074, very frequent)
- KCNJ6: Keppen-Lubinsky syndrome (ORPHA:435628, frequent)
- VPS35L: Ritscher-Schinzel syndrome 3 (OMIM:619135, 1/1); 3C syndrome (ORPHA:7, occasional)
- SCUBE3: short stature, facial dysmorphism, and skeletal anomalies with or without cardiac anomalies 2 (OMIM:619184, 15/15)
- COG1: COG1-congenital disorder of glycosylation (OMIM:611209, 1/2); COG1-CDG (ORPHA:263508, frequent)
- NRAS: Noonan syndrome (ORPHA:648, occasional)
- MTRR: Methylcobalamin deficiency type cblE (ORPHA:2169, frequent)
- MCM4: primary immunodeficiency with natural-killer cell deficiency and adrenal insufficiency (OMIM:609981)
- SOX2: anophthalmia/microphthalmia-esophageal atresia syndrome (OMIM:206900)
- ATP6V1A: Autosomal recessive cutis laxa type 2, classic type (ORPHA:357074, very frequent)
- ELN: Autosomal dominant cutis laxa (ORPHA:90348, occasional)
- KIF7: acrocallosal syndrome (OMIM:200990)
- FLNC: Familial isolated restrictive cardiomyopathy (ORPHA:75249, occasional)
- MGAT2: MGAT2-congenital disorder of glycosylation (OMIM:212066)
- TGDS: Catel-Manzke syndrome (OMIM:616145, 2/5)
- KDM6A: Kabuki syndrome (ORPHA:2322, very frequent); Kabuki syndrome 2 (OMIM:300867, 4/4); Kabuki syndrome 1 (OMIM:147920, 10/14)
- SIX6: anophthalmia/microphthalmia-esophageal atresia syndrome (OMIM:206900)
- BNIP1: spondyloepiphyseal dysplasia, Holling type (OMIM:621345, 1/1)
- EPG5 (ectopic P-granules 5 autophagy tethering factor): Vici syndrome (OMIM:242840, 12/27)
- UFSP2: developmental and epileptic encephalopathy 106 (OMIM:620028, 3/8)
- LMNA: mandibuloacral dysplasia with type A lipodystrophy (OMIM:248370)
- KRAS: Noonan syndrome (ORPHA:648, occasional)
- DHODH (dihydroorotate dehydrogenase (quinone)): postaxial acrofacial dysostosis (OMIM:263750)
- OTX2: syndromic microphthalmia type 5 (OMIM:610125, 3/5)
- FBLN5: Autosomal dominant cutis laxa (ORPHA:90348, occasional)

Genes in whose patients this phenotype was looked for and not seen (2):
- LRRC7 (leucine rich repeat containing 7): autosomal dominant intellectual developmental disorder 77 (OMIM:621415, 0/17)
- TBXAS1 (thromboxane A synthase 1): ghosal hematodiaphyseal dysplasia (OMIM:231095, 0/5)

Further genes annotated to more specific terms (40):
- ADAMTS3 (ADAM metallopeptidase with thrombospondin type 1 motif 3)
- ANKRD55 (ankyrin repeat domain 55)
- BRD4 (bromodomain containing 4)
- CCBE1 (collagen and calcium binding EGF domains 1)
- CD247 (CD247 molecule)
- CDAN1 (codanin 1)
- CPLX1 (complexin 1)
- CTBP1 (C-terminal binding protein 1)
- EMG1 (EMG1 N1-specific pseudouridine methyltransferase)
- FAT4 (FAT atypical cadherin 4)
- FGFRL1 (fibroblast growth factor receptor like 1)
- GATA3 (GATA binding protein 3)
- IGFALS (insulin like growth factor binding protein acid labile subunit)
- IL2RA (interleukin 2 receptor subunit alpha)
- IL2RB (interleukin 2 receptor subunit beta)
- LETM1 (leucine zipper and EF-hand containing transmembrane protein 1)
- LHX4 (LIM homeobox 4)
- MAU2 (MAU2 sister chromatid cohesion factor)
- MCCC1 (methylcrotonyl-CoA carboxylase subunit 1)
- NIN (ninein)
- POU1F1 (POU class 1 homeobox 1)
- PPP1R15B (protein phosphatase 1 regulatory subunit 15B)
- PRIM1 (DNA primase subunit 1)
- PRKAR1A (protein kinase cAMP-dependent type I regulatory subunit alpha)
- PTPN2 (protein tyrosine phosphatase non-receptor type 2)
- PTPN22 (protein tyrosine phosphatase non-receptor type 22)
- RAD21 (RAD21 cohesin complex component)
- RBMX (RNA binding motif protein X-linked)
- RPL10 (ribosomal protein L10)
- RYR1 (ryanodine receptor 1)
- SHPK (sedoheptulokinase)
- SLC5A2 (solute carrier family 5 member 2)
- SMC3 (structural maintenance of chromosomes 3)
- STAT4 (signal transducer and activator of transcription 4)
- TBC1D20 (TBC1 domain family member 20)
- THRB (thyroid hormone receptor beta)
- TRMT10A (tRNA methyltransferase 10A)
- TSHB (thyroid stimulating hormone subunit beta)
- WFS1 (wolframin ER transmembrane glycoprotein)
- WHCR (Wolf-Hirschhorn syndrome)
